# NCI-H1755

Organism: Homo sapiens
Source: Harmonizome dataset GDSC Cell Line Gene Expression Profiles
Set type: cell line
Association: gene-cell line associations by differential expression of gene across cell lines
Measurement: gene expression by microarray

disease: adenocarcinoma; non-small cell lung cancer (lung primary) (Cell Line Ontology, CLO_0008016)

High expression (96):
C4BPA TNIP3 ABCC1 CYP24A1 CPS1 G6PD FGB SVEP1 RBP4 UGT2B4 MMP15 AGFG1 FGL1 PGD MUC5AC CTNNA3 UBE2D1 NME8 HOXB8 POMC FBXL18 UBL4A CXCL3 TRAF2 APOB
CRYGB S100A7 SHTN1 PTGES SSX3 CCL20 UGDH B4GALT1 NECAB3 IGFBP4 CFB TALDO1 KCNH4 KYNU CALCA CYP51A1 TKTL1 KIAA0319 PPBP PROP1 FGA SSX2 AKR1B1 IDH1 RNF17
CAPN15 NHLRC2 S100A9 AKR1B10 MEGF8 SERPINB10 LBP TFDP3 CXCL5 KRT35 EIF2AK1 ADAP1 TRIM17 APOH PAPSS2 OR7E19P PDIA4 EPHX1 CES1 GABRR2 FZD5 BMP2 SLC4A2 ZC3H12A ST3GAL1
NXF2 SDF2L1 FADS1 IQCE TNFSF15 GRTP1 ZCCHC2 PLA2G2D DKFZP434C153 TMEM176A FTL MSRB1 CPLX2 NXT2 LCN2 PGAP6 CEACAM7 DGCR2 TMEM176B MSMO1 SLC6A14

Low expression (109):
- RFX3 (regulatory factor X3)
- ETNK1 (ethanolamine kinase 1)
- TRPV6 (transient receptor potential cation channel subfamily V member 6)
- FXR1 (FMR1 autosomal homolog 1)
- ELAC2 (elaC ribonuclease Z 2)
- ELP3 (elongator acetyltransferase complex subunit 3)
- SRR (serine racemase)
- MSX1 (msh homeobox 1)
- TMEM11 (transmembrane protein 11)
- BAG4 (BAG cochaperone 4)
- MEF2B (myocyte enhancer factor 2B)
- ZNF423 (zinc finger protein 423)
- FKBPL (FKBP prolyl isomerase like)
- GSTT1 (glutathione S-transferase theta 1)
- MYNN (myoneurin)
- CARTPT (CART prepropeptide)
- ORAI3 (ORAI calcium release-activated calcium modulator 3)
- TBCCD1 (TBCC domain containing 1)
- EDAR (ectodysplasin A receptor)
- MRPS22 (mitochondrial ribosomal protein S22)
- GNRHR (gonadotropin releasing hormone receptor)
- NDUFA9 (NADH:ubiquinone oxidoreductase subunit A9)
- ABL2 (ABL proto-oncogene 2, non-receptor tyrosine kinase)
- H4C4 (H4 clustered histone 4)
- JAK2 (Janus kinase 2)
- POLR1C (RNA polymerase I and III subunit C)
- DDX47 (DEAD-box helicase 47)
- SULT2A1 (sulfotransferase family 2A member 1)
- ZNF225 (zinc finger protein 225)
- RFPL3 (ret finger protein like 3)
- UBE2G1 (ubiquitin conjugating enzyme E2 G1)
- BEAN1 (brain expressed associated with NEDD4 1)
- SLC9A5 (solute carrier family 9 member A5)
- TMEM144 (transmembrane protein 144)
- UGT2B15 (UDP glucuronosyltransferase family 2 member B15)
- RS1 (retinoschisin 1)
- FOCAD (focadhesin)
- GTPBP3 (GTP binding protein 3, mitochondrial)
- RPA1 (replication protein A1)
- SHPRH (SNF2 histone linker PHD RING helicase)
- MRM3 (mitochondrial rRNA methyltransferase 3)
- NUP88 (nucleoporin 88)
- ZNF227 (zinc finger protein 227)
- CCDC28A (coiled-coil domain containing 28A)
- CENPI (centromere protein I)
- MAP6D1 (MAP6 domain containing 1)
- EDC3 (enhancer of mRNA decapping 3)
- PRPSAP2 (phosphoribosyl pyrophosphate synthetase associated protein 2)
- MAD2L1BP (MAD2L1 binding protein)
- MED23 (mediator complex subunit 23)
- DRG1 (developmentally regulated GTP binding protein 1)
- KIAA0753 (KIAA0753)
- S100A13 (S100 calcium binding protein A13)
- ROBO3 (roundabout guidance receptor 3)
- TADA2A (transcriptional adaptor 2A)
- RAB14 (RAB14, member RAS oncogene family)
- TAF7 (TATA-box binding protein associated factor 7)
- ARHGAP6 (Rho GTPase activating protein 6)
- FPGT (fucose-1-phosphate guanylyltransferase)
- H3C2 (H3 clustered histone 2)
- CDC37L1 (cell division cycle 37 like 1, HSP90 cochaperone)
- PSMD9 (proteasome 26S subunit, non-ATPase 9)
- IL12A (interleukin 12A)
- GLRA3 (glycine receptor alpha 3)
- DHRS7B (dehydrogenase/reductase 7B)
- CCL22 (C-C motif chemokine ligand 22)
- RPL35A (ribosomal protein L35a)
- CTNNBL1 (catenin beta like 1)
- GART (phosphoribosylglycinamide formyltransferase, phosphoribosylglycinamide synthetase, phosphoribosylaminoimidazole synthetase)
- DGKE (diacylglycerol kinase epsilon)
- COPS3 (COP9 signalosome subunit 3)
- CEP97 (centrosomal protein 97)
- CSNK1G1 (casein kinase 1 gamma 1)
- GPS2 (G protein pathway suppressor 2)
- FAIM2 (Fas apoptotic inhibitory molecule 2)
- C1QBP (complement C1q binding protein)
- ZZEF1 (zinc finger ZZ-type and EF-hand domain containing 1)
- ATF7IP (activating transcription factor 7 interacting protein)
- CDC5L (cell division cycle 5 like)
- COX11 (cytochrome c oxidase copper chaperone COX11)
- SIGLEC15 (sialic acid binding Ig like lectin 15)
- PADI4 (peptidyl arginine deiminase 4)
- RABEP1 (rabaptin, RAB GTPase binding effector protein 1)
- NIN (ninein)
- FICD (FIC domain protein adenylyltransferase)
- POP5 (POP5 ribonuclease P/MRP subunit)
- PPP1CC (protein phosphatase 1 catalytic subunit gamma)
- PWP1 (PWP1 homolog, endonuclein)
- GHR (growth hormone receptor)
- ACTR5 (actin related protein 5)
- PIGH (phosphatidylinositol glycan anchor biosynthesis class H)
- SLFN12 (schlafen family member 12)
- TEX10 (testis expressed 10)
- SNAPC3 (small nuclear RNA activating complex polypeptide 3)
- CAMK1D (calcium/calmodulin dependent protein kinase ID)
- ZNF266 (zinc finger protein 266)
- AFF4 (ALF transcription elongation factor 4)
- KLHDC3 (kelch domain containing 3)
- ARMC8 (armadillo repeat containing 8)
- MBTPS2 (membrane bound transcription factor peptidase, site 2)
- AZI2 (5-azacytidine induced 2)
- RFXANK (regulatory factor X associated ankyrin containing protein)
- RYBP (RING1 and YY1 binding protein)
- BET1L (Bet1 golgi vesicular membrane trafficking protein like)
- ATP6V0A4 (ATPase H+ transporting V0 subunit a4)
- MC1R (melanocortin 1 receptor)
- MPDU1 (mannose-P-dolichol utilization defect 1)
- TMEM131L (transmembrane 131 like)
- PIK3CA (phosphatidylinositol-4,5-bisphosphate 3-kinase catalytic subunit alpha)
